Organism: Homo sapiens
Source: Harmonizome dataset GeneSigDB Published Gene Signatures
Set type: PubMedID
Association: gene-PubMedID associations by PubMedID of publication reporting gene signature
Measurement: association by data aggregation

Genes (15):
- DMP1 (dentin matrix acidic phosphoprotein 1)
- PTGIS (prostaglandin I2 synthase)
- LIPC (lipase C, hepatic type)
- LIFR (LIF receptor subunit alpha)
- PTPRZ1 (protein tyrosine phosphatase receptor type Z1)
- RHPN2 (rhophilin Rho GTPase binding protein 2)
- KCNK1 (potassium two pore domain channel subfamily K member 1)
- CDO1 (cysteine dioxygenase type 1)
- COL13A1 (collagen type XIII alpha 1 chain)
- IBSP (integrin binding sialoprotein)
- BMP8A (bone morphogenetic protein 8a)
- PHEX (phosphate regulating endopeptidase X-linked)
- TCF7 (transcription factor 7)
- DLX3 (distal-less homeobox 3)
- DKK1 (dickkopf Wnt signaling pathway inhibitor 1)

Set: 15834136-TableS1
Study: PMID:15834136
Link: http://genesigdb.org/genesigdb/signaturedetail.jsp?signatureId=15834136-TableS1
